Phenotype: Cicatricial ectropion
Species: Homo sapiens
Database: Human Phenotype Ontology gene annotations
Description: An outward turning (eversion) or rotation of the eyelid margin (i.e., ectropion) caused by shortening or contraction of the anterior or middle lamellae related to scarring.
Identifier: HP:0025608
Parent terms: is a Ectropion

Genes with this phenotype in their diseases (11):
- SDR9C7 (short chain dehydrogenase/reductase family 9C member 7): Lamellar ichthyosis (ORPHA:313, frequent)
- LIPN (lipase family member N): Lamellar ichthyosis (ORPHA:313, frequent)
- ABCA12 (ATP binding cassette subfamily A member 12): Lamellar ichthyosis (ORPHA:313, frequent)
- ALOX12B (arachidonate 12-lipoxygenase, 12R type): Lamellar ichthyosis (ORPHA:313, frequent)
- CYP4F22 (cytochrome P450 family 4 subfamily F member 22): Lamellar ichthyosis (ORPHA:313, frequent)
- ABCA1 (ATP binding cassette subfamily A member 1): Tangier disease (OMIM:205400)
- ASPRV1 (aspartic peptidase retroviral like 1): Lamellar ichthyosis (ORPHA:313, frequent)
- TGM1 (transglutaminase 1): Lamellar ichthyosis (ORPHA:313, frequent)
- ALOXE3 (arachidonate epidermal lipoxygenase 3): Lamellar ichthyosis (ORPHA:313, frequent)
- SULT2B1 (sulfotransferase family 2B member 1): Lamellar ichthyosis (ORPHA:313, frequent)
- NIPAL4 (NIPA like domain containing 4): Lamellar ichthyosis (ORPHA:313, frequent)
